Organism: Canis lupus familiaris
Source: Gene Ontology annotations
Aspect: biological process
Evidence codes: IBA biological aspect of ancestor; IEA electronic annotation

Genes annotated directly (4):
- SALL1 (spalt like transcription factor 1): involved in, IEA
- HESX1 (HESX homeobox 1): involved in, IBA; IEA
- PROP1 (PROP paired-like homeobox 1): involved in, IEA
- SIX3 (SIX homeobox 3): involved in, IEA

GO term: pituitary gland development
The progression of the pituitary gland over time from its initial formation until its mature state. The pituitary gland is an endocrine gland that secretes hormones that regulate many other glands.
Identifier: GO:0021983
Parent terms: is a gland development; part of diencephalon development; part of endocrine system development
